Gene list: PMC8763659-MOL2-16-347-s002.docx-0-DEGs Up
Species: Homo sapiens
Database: Enrichr library Rummagene signatures
Study: PMC8763659
Set type: gene sets mined from supplementary tables of open-access papers
Resource: https://rummagene.com/

Labelled up (89):
SORL1, EMC1, PDGFC, SKIL, COL17A1, FKBP14, RTTN, GPX8, PLAU, PTGFRN, LAMB1, PDPN, MYH9, IL11, NEK6, ITGAV, EXT2, COL12A1, LAMB3, CTSL, APP, GALNT2, CD109, COL5A2, BGN,
ADAM12, MMP9, SMIM3, PRSS23, ARL4C, CHST15, HTRA1, FKBP9, GPR39, PLOD2, TNFRSF12A, BEND6, TNFAIP6, MFAP2, EVA1A, SLC39A14, SNAI2, SERPINE2, LOXL2, MICAL2, SFXN3, NRP2, ACOT9, DKK3, ITGA6,
PLEK2, LPCAT1, PTHLH, GALNT10, SERPINH1, MMP10, SERPINE1, SUGCT, COL1A1, F3, CLSTN1, CSPG4, APBB2, MMP1, PTK7, IKBIP, TGFBI, ADAMTS12, COL4A6, IVNS1ABP, LAMA3, FN1, CHST11, ACTN1, GJA1,
TSHZ3, F2R, PMEPA1, AMIGO2, KDELR3, ABL2, INHBA, ANXA5, LAMC2, MYO1B, TRIO, DCBLD2, CTSV, COL5A1
